Organism: Homo sapiens
Source: Harmonizome dataset HMDB Metabolites of Enzymes
Set type: metabolite
Association: protein-metabolite associations by manual literature curation
Measurement: association by literature curation

Genes (77):
PLA2G5, LRAT, PLA2G10, PLA2G2F, CEPT1, PLA2G2D, PLA2G15, CHPT1, PCTP, ATP8B3, PLD1, PTDSS1, PLSCR1, ATP8B2, PLA2G4D, CHKA, PEBP4, CLC, PLD4, ATP10A, PLA2G12A, MOGAT2, PLA2G4B, LPCAT2, ATP8B1,
ATP10D, ATP8A1, ATP8A2, PLA2G4F, PLA2G2E, PITPNM1, SCGB1A1, PLA2G4A, LPCAT1, PITPNB, PCYT1A, PLSCR5, PLD6, PCYT1B, SGMS2, PLA2G3, PITPNM2, PLA2G4C, ATP11A, PLA2G2C, PLSCR4, ATP9A, ATP8B4, PLA2G12B, PLB1,
LYPLA2, PLA2G1B, PEBP1, ABCB4, BDH1, ATP11B, PLCD3, LYPLA1, PITPNA, LCAT, APOA5, SGMS1, PLTP, PEMT, PLA2G6, ATP11C, ATP10B, PLA2G2A, PNPLA6, PLD2, PLD3, PLSCR2, PITPNM3, LPCAT3, PLSCR3,
ARFGAP1, PLA2G4E

Gene list: PC(22:5(7Z,10Z,13Z,16Z,19Z)/22:2(13Z,16Z))
Link: http://www.hmdb.ca/metabolites/HMDB08711
